# ZNF398 (zinc finger protein 398)

Organism: Homo sapiens
Source: ChEA3 tissue library, other lower GI
Content: genes co-expressed with the factor in samples of this tissue

Co-expressed genes (300):
SEC23IP, ZNF235, HCFC2, CLOCK, ZFYVE9, AFF4, RPS6KC1, XPO4, EPC2, ZYG11B, CEP120, FRS2, LATS1, ATF2, BBS9, TNKS, AKAP11, SEC24B, TMEM106B, MED23, USP46, RC3H2, GTF3C4, PCNX4, PYGO1,
LRP6, ZKSCAN8, BRD10, RLIM, CRYZP1, PLEKHA8, ZNF518B, UBXN2B, PDS5A, ADAM17, NUDT13, MED13, TCF12, ZFP28, UBR1, QSER1, ATMIN, MEX3C, SMAD5, RNF38, BRAF, INVS, POLR2M, SYNJ1, ZBTB11,
MKLN1, PHC3, ZNF286A, ATXN7, MRPS30, ZNF17, RBAK, PTPN4, ZBTB24, TRAPPC11, RSPRY1, PIK3C3, MAP3K7, KATNAL1, UTP25, CDH12P2, FER, RNF150, COG6, VEZF1, TRIM33, MON2, RFX7, ZNF41, FBXL4,
RANBP2, MIB1, DIS3, TRIM37, CACNA2D1, HACE1, ZMYM2, ZNF623, RBBP9, TAS2R14, MANEA, SLC30A6, ZNF510, CCNC, UBR3, SOS1, TRMT5, FNIP1, MAPK1IP1L, IPO11, FHIP2A, SCFD1, TNKS2, LTN1, OR11A1,
ZFX, BTBD1, FKTN, TENT2, TMED8, SPART, FASTKD2, KLHL11, CAMSAP2, CACHD1, AQR, WDR19, MAP4K3, SUPT20H, WDR41, EIF2AK2, ZNF227, TMEM184C, SOCS5, GUF1, PTPRG, CDK19, FAN1, CACUL1, KLF12,
ICE1, PRKD3, BLTP3B, COG3, ZNF81, RASA1, ASB4, ZC3H11A, FBXO38, TRPC1, ZNF484, SMAD4, WDR47, SMARCAD1, WDFY1, UBE4A, PFN1P2, WWC2, TECRL, ZNF594, ATP11C, MTMR2, TEX35, ZNF416, FAM120C,
PIK3C2A, DYNC2H1, MAP4K5, KLHL9, FBXO30, POLR1B, BPNT2, BRWD3, TPP2, IDE, MAML2, PTAR1, ZNF644, MYNN, MOSPD2, RYK, MAPK8, UBE3A, SP3, NFAT5, WDR48, GMPS, GNPDA2, ZNF709, RNGTT,
ZFP1, MTFR1, ERO1B, LIN54, RC3H1, MATR3, HECTD1, MINDY3, MARCHF7, BMPR2, KLHL7, MMGT1, ANKRD28, ZBTB44, ZNF354C, PSME4, ZFR, TUSC3, ATG2B, TRIM23, NCBP1, SNX13, PPIP5K2, EIF4G2, PIAS2,
ZMYM4, ACAP2, DDHD1, ANKRD13C, PRRC1, NEDD1, ASXL2, RBM12, NCOA3, PRKCI, BEND6, ZNF699, WDR36, ZNF12, TTC3, MTMR6, GGNBP1, ZDBF2, ZMYM1, RNF169, ZBTB41, TEAD1, RELCH, VPS54, SLC35A5,
GPR180, TRIP11, PRKD1, ZNF148, ZNF143, TASOR, KANSL1L, SCYL2, NHLRC2, RALGAPB, FAM171B, ZDHHC2, ZNF84, PRTG, NLGN1, ERCC6, RPRD1A, ASH1L, ERGIC2, RABEP1, LECT2, TNPO1, HNRNPLL, ZSCAN26, CCDC6,
RUFY2, MTCYBP14, TASOR2, DIMT1, ZZZ3, ZNF678, NUFIP2, RPS15AP16, CTD-2010I16.1, PRMT3, ZNF254, GULP1, TCAIM, CSDE1, SLC36A4, WDR35, ZBTB33, EPS15, LNPK, WDR5B, C5orf22, HBS1L, ZNF782, MFAP3, ANGEL2,
ZNF45, GSK3B, VIRMA, MAP2K4, PPP2R5E, ATE1, DZIP3, ATF7IP, ZNF800, ZPBP2, OSBPL9, RAB3GAP2, ZNF638, SETDB2, SPATA31H1, RP11-792A8.3, STAG1, USP37, POT1, ARID2, CHD1, PIK3CA, TAF2, RIC8B, ITGB1
